Organism: Caenorhabditis elegans
Source: Gene Ontology annotations
Aspect: biological process
Evidence codes: IBA biological aspect of ancestor

Genes annotated directly (1):
- dhhc-4 (DHHC-types zinc finger protein;Palmitoyltransferase;Zinc finger DHHC domain-containing protein 4): involved in, IBA

Further genes annotated to more specific terms (1):
vha-10

GO term: synaptic vesicle maturation
Steps required to form an initiated synaptic vesicle into a fully formed and transmissible synaptic vesicle.
Identifier: GO:0016188
Parent terms: is a vesicle organization; is a developmental maturation
Child terms with annotated genes: synaptic vesicle lumen acidification (1)
